# ZNF316 (zinc finger protein 316)

Organism: Homo sapiens
Source: ChEA3 tissue library, prostate
Content: genes co-expressed with the factor in samples of this tissue

Co-expressed genes (300):
GIGYF1, PRR12, CUL9, VPS9D1, KMT2B, TEPSIN, LRCH4, ARHGAP33, RP11-274B21.3, SYNGAP1, WDR90, TNRC18, SIX5, PIEZO1, NISCH, TSNARE1, CRAMP1, WDR24, ULK1, BRAT1, PNKP, CFAP410, GAK, CLASRP, MAPK8IP3,
RP11-12A20.4, TTYH3, WDR81, ADCY6, AKAP17A, POMT1, AP5Z1, PRKRIP1, BAHCC1, SUN2, ZFP41, LRP5, PLXNB1, PTPN23, ARFGAP1, DLG5, ZNF444, TAF1C, FBRSL1, DBNL, ANAPC2, NEURL4, NCOR2, PPP1R12C, PPP1R37,
NOP53, SDHAP1, MYO9B, ANO8, PICK1, D2HGDH, TUBGCP6, RP11-514P8.6, PKD1P6, EHMT2, RAB11FIP3, INPPL1, GRAMD1A, SH2B1, EML3, PKD1P1, AKAP8L, PLXNB3, DMPK, NBEAL2, INTS1, ZSWIM8, ZNF512B, BICRA, MTA1,
ZMIZ2, RP11-958N24.1, CASKIN2, SGSM2, DHX34, SLC45A4, LIME1, RP11-384K6.6, IDUA, LZTS2, PPP1R16A, TSC2, KMT5C, KLC2, SNRNP70, EDC4, SNAPC4, USP20, PPP1R9B, PPP6R2, E4F1, CAMSAP3, CYTH2, KRABD3, DNAH1,
PHRF1, NOXA1, SCRIB, SBF1, MMP25, ZNF282, CAPN15, TYK2, LENG8, TNK2, PTOV1, RNF166, RTEL1-TNFRSF6B, ENGASE, ZNF335, CC2D1A, DVL3, OPLAH, CIC, PLCG1, TRAPPC9, TMEM94, PKD1, AJM1, SETD1B,
RP11-274B21.4, SCAF1, IRF2BP1, LEMD2, SPDYE6, SIN3B, MAN2A2, UPF1, CAMTA2, OS9, BAHD1, GLI4, FHIP2B, FAM193B, NUCB1, OGFR, MROH1, RPTOR, NUMA1, RP11-1212A22.1, RABL6, TFEB, TRIOBP, RP11-822E23.6, LMNTD2,
DGKD, CSNK1D, ZBED1, HSF4, TBC1D9B, RHOT2, MAML1, JRK, PROM2, CEP170B, EXD3, SPPL2B, CICP14, FBXO31, ANKS1A, TBC1D17, CNOT12, TECPR1, DOCK6, PFKL, CCDC9, CABIN1, CDK10, HDAC10, CLCN7,
PPP2R3B, ATG4B, INPP5E, PILRB, TSPOAP1, AP1G2, PRRC2B, PLXNB2, GPSM1, EP400, DIS3L2, RP11-419C5.2, LRP5L, RP11-5A19.5, EME2, TOP3B, SYMPK, CTBP1, PHF2, IFT140, TMEM184A, TMEM175, RAI1, ZNF865, CPSF1,
SLC12A7, BCR, MC1R, ZNF76, ZBTB47, PIGQ, PACS2, RAB43, RP13-608F4.5, AGAP12P, GRK2, LAMA5, CXXC1, DGCR8, AGAP3, DLGAP4, RNF123, ZNF205, PLXNA3, MAD1L1, IQCE, ZSWIM9, ZNF783, CCDC183, DENND6B,
MAN2C1, SPNS1, FOXP4, AF011889.5, UCKL1, KDM5C, SGSH, YJU2B, NDOR1, RP11-12A20.13, MAFK, ATP2C2, TSC22D4, RNF44, FBRS, SLC38A10, MYO18A, ENTPD6, MZF1, HIP1R, ARAP1, ACTG1P3, ZNF133, DRC4, RP11-307N16.6,
INO80B, MEGF8, PHKA2, PIDD1, CAPN10, MICALL2, LMTK3, FZR1, COL18A1, HMCN2, ZNF446, SLC12A9, CSPG4P10, ARHGEF1, BANP, CARD14, TBC1D2B, RAPGEF1, HDAC7, RP11-291L22.9, KDM4B, EXOC3, FLYWCH1, RAB40C, CSAD,
CSPG4P11, TELO2, MSH5-SAPCD1, SHANK3, TAOK2, GHRHR, ZNF276, DMWD, EPN1, ABL1, POFUT2, HOOK2, ZC3H4, GBGT1, LLGL2, SSPOP, SAPCD1, MLLT6, EPPK1, PLIN4, RHBDF1, HELZ2, STRN4, ZNF862, FBXL19
